GO term: protein tyrosine kinase activity
Species: Aspergillus nidulans FGSC A4
Database: Gene Ontology annotations
Description: Catalysis of the reaction: ATP + a protein tyrosine = ADP + protein tyrosine phosphate.
Identifier: GO:0004713
Synonyms: protein-tyrosine kinase activity
Parent terms: is a protein kinase activity
Child terms with annotated genes: transmembrane receptor protein tyrosine kinase activity (1)
Aspect: molecular function
Evidence codes: IBA biological aspect of ancestor; IEA electronic annotation

Genes annotated directly (4):
- ANIA_02373 (protein ffkC): enables, IEA
- ANIA_05822 (tyrosine protein kinase SWE1): enables, IBA; IEA
- ANIA_07104 (protein yak1): enables, IBA
- ANIA_10325 (putative protein kinase): enables, IEA

Further genes annotated to more specific terms (1):
ANIA_03530
